# DYNC1LI2

Organism: Homo sapiens
Source: miEAA, miRTarBase mature

microRNAs (91):
hsa-miR-7847-3p hsa-miR-101-3p hsa-miR-548ah-3p hsa-miR-454-3p hsa-miR-548x-3p hsa-miR-1827 hsa-miR-19b-3p hsa-miR-92a-3p hsa-miR-510-5p hsa-miR-17-5p hsa-miR-181b-5p hsa-miR-3929 hsa-miR-4295 hsa-miR-548e-3p hsa-miR-519b-3p hsa-miR-93-5p hsa-miR-548aj-3p hsa-miR-4487 hsa-miR-4478 hsa-miR-130b-3p hsa-miR-34b-3p hsa-miR-558 hsa-miR-548j-3p hsa-miR-526b-3p hsa-miR-3666
hsa-miR-6746-5p hsa-miR-4452 hsa-miR-181a-5p hsa-miR-3148 hsa-miR-6808-5p hsa-miR-519c-3p hsa-miR-548ae-3p hsa-miR-655-5p hsa-miR-4695-5p hsa-miR-500a-3p hsa-miR-7160-5p hsa-miR-32-5p hsa-miR-548az-3p hsa-miR-7703 hsa-miR-6884-5p hsa-miR-548f-3p hsa-miR-548aq-3p hsa-miR-1285-5p hsa-miR-130a-3p hsa-miR-519a-3p hsa-miR-106a-5p hsa-miR-548a-3p hsa-miR-6851-5p hsa-miR-301a-3p hsa-miR-3664-3p
hsa-miR-767-5p hsa-miR-363-3p hsa-miR-367-3p hsa-miR-3160-3p hsa-miR-6500-3p hsa-miR-4722-5p hsa-let-7f-5p hsa-miR-6880-5p hsa-miR-4680-3p hsa-miR-301b-3p hsa-miR-6134 hsa-miR-548am-3p hsa-miR-183-3p hsa-miR-25-3p hsa-miR-6771-5p hsa-miR-3614-5p hsa-miR-759 hsa-miR-940 hsa-miR-6799-5p hsa-miR-485-5p hsa-miR-20b-5p hsa-miR-548ar-3p hsa-miR-425-3p hsa-miR-21-5p hsa-miR-20a-5p
hsa-miR-3613-3p hsa-miR-92b-3p hsa-miR-665 hsa-miR-5186 hsa-miR-6893-5p hsa-miR-4433a-3p hsa-miR-181d-5p hsa-miR-519d-3p hsa-miR-3689d hsa-miR-4649-3p hsa-miR-19a-3p hsa-miR-582-5p hsa-miR-181c-5p hsa-miR-106b-5p hsa-miR-4768-3p hsa-miR-651-3p
